# PMC9087946-12916 2022 2362 MOESM1 ESM.docx-0-AKT1 AKT1

Organism: Homo sapiens
Source: Enrichr library Rummagene kinases
Set type: gene sets mined from supplementary tables of open-access papers
Resource: https://rummagene.com/

Genes (11):
CALCA, EPC1, ETV5, FUS, JAK2, MEAF6, NOTCH2, PDGFRA, PTH, RSPO3, TFEB

Study: PMC9087946
